# nephrotic syndrome type 19

Organism: Rattus norvegicus
Source: Rat Genome Database disease ontology annotations
Evidence codes: ISO sequence orthology

A familial nephrotic syndrome that has material basis in compound heterozygous mutation in the NUP160 gene on chromosome 11p11.

Genes annotated directly (1):
- Nup160 (nucleoporin 160): ISO from OMIM; ISO from ClinVar PMID:17576681

Identifier: DOID:0080394
Synonyms: NPHS19; NUP160-related condition
Parent terms: is a autosomal recessive disease; is a familial nephrotic syndrome
